Organism: Xenopus laevis
Source: Alliance of Genome Resources disease annotations
Evidence codes: IEA electronic annotation

Associated genes (4):
- cxcl8a.L (C-X-C motif chemokine ligand 8a gene 1 L homeolog): implicated via orthology, IEA based on CXCL8 (Hsa)
- cxcl8a.S (C-X-C motif chemokine ligand 8a gene 1 S homeolog): implicated via orthology, IEA based on CXCL8 (Hsa)
- rbp4.L (retinol binding protein 4 L homeolog): marker via orthology, IEA based on RBP4 (Hsa)
- rbp4.S (retinol binding protein 4 S homeolog): marker via orthology, IEA based on RBP4 (Hsa)

Disease: acute pyelonephritis
Identifier: DOID:559
Parent terms: is a pyelonephritis
